Organism: Homo sapiens
Source: miEAA, GO Annotations indirect mature

microRNAs (534):
hsa-miR-6834-5p, hsa-miR-490-3p, hsa-miR-548x-3p, hsa-miR-3160-3p, hsa-miR-372-5p, hsa-miR-3685, hsa-miR-3135b, hsa-miR-4433a-3p, hsa-miR-1244, hsa-miR-6892-3p, hsa-miR-6828-3p, hsa-miR-421, hsa-miR-1182, hsa-miR-1298-3p, hsa-miR-30c-2-3p, hsa-miR-4295, hsa-let-7g-3p, hsa-miR-1227-3p, hsa-let-7a-3p, hsa-miR-3622a-3p, hsa-miR-3662, hsa-miR-16-5p, hsa-miR-3148, hsa-miR-544a, hsa-miR-4496,
hsa-miR-1322, hsa-miR-6889-3p, hsa-miR-6825-5p, hsa-miR-4796-3p, hsa-miR-505-3p, hsa-miR-3126-5p, hsa-miR-3664-3p, hsa-miR-567, hsa-miR-6851-5p, hsa-miR-4486, hsa-miR-4640-5p, hsa-miR-3689d, hsa-miR-6508-3p, hsa-miR-4650-3p, hsa-miR-526b-3p, hsa-miR-4423-5p, hsa-miR-1229-3p, hsa-miR-3936, hsa-miR-4488, hsa-miR-32-3p, hsa-miR-6875-3p, hsa-miR-6086, hsa-miR-1910-5p, hsa-miR-7845-5p, hsa-miR-6734-5p,
hsa-miR-3163, hsa-miR-548aa, hsa-miR-145-3p, hsa-miR-3714, hsa-miR-939-5p, hsa-miR-4424, hsa-miR-320c, hsa-miR-548z, hsa-miR-4491, hsa-miR-3145-5p, hsa-miR-3612, hsa-miR-2467-3p, hsa-miR-520h, hsa-miR-6781-5p, hsa-miR-6867-5p, hsa-miR-1909-3p, hsa-miR-574-5p, hsa-miR-20b-5p, hsa-miR-4254, hsa-miR-301b-3p, hsa-miR-149-3p, hsa-miR-6130, hsa-miR-8085, hsa-miR-548c-3p, hsa-miR-6769b-3p,
hsa-miR-4433b-3p, hsa-miR-6880-5p, hsa-miR-6790-5p, hsa-miR-579-3p, hsa-miR-29a-3p, hsa-miR-24-1-5p, hsa-miR-1296-3p, hsa-miR-4537, hsa-miR-548d-3p, hsa-miR-4646-5p, hsa-miR-6133, hsa-miR-548ah-3p, hsa-miR-4696, hsa-miR-1306-5p, hsa-miR-6817-3p, hsa-miR-98-3p, hsa-miR-4728-5p, hsa-miR-3187-5p, hsa-miR-4744, hsa-miR-4684-5p, hsa-miR-942-5p, hsa-miR-5703, hsa-miR-4658, hsa-miR-548aj-3p, hsa-miR-21-5p,
hsa-miR-4692, hsa-miR-1273h-5p, hsa-miR-4451, hsa-miR-6796-5p, hsa-miR-4657, hsa-miR-377-5p, hsa-miR-7854-3p, hsa-miR-8056, hsa-miR-155-3p, hsa-miR-3167, hsa-miR-4518, hsa-miR-5196-5p, hsa-miR-192-3p, hsa-miR-4647, hsa-miR-3184-5p, hsa-miR-92a-3p, hsa-miR-222-3p, hsa-miR-6127, hsa-miR-4506, hsa-miR-921, hsa-miR-7159-3p, hsa-miR-3944-5p, hsa-miR-6780a-5p, hsa-miR-4477b, hsa-miR-497-5p,
hsa-miR-7156-3p, hsa-miR-103a-3p, hsa-miR-6510-5p, hsa-miR-335-5p, hsa-miR-4699-5p, hsa-miR-26a-5p, hsa-miR-4434, hsa-miR-374b-5p, hsa-miR-10b-5p, hsa-miR-4481, hsa-miR-4752, hsa-miR-1-3p, hsa-miR-887-5p, hsa-miR-4723-5p, hsa-miR-548ae-3p, hsa-miR-4747-5p, hsa-miR-7150, hsa-miR-4438, hsa-miR-2113, hsa-miR-4470, hsa-miR-3183, hsa-miR-5698, hsa-miR-7157-3p, hsa-miR-301a-3p, hsa-miR-4723-3p,
hsa-miR-4659b-3p, hsa-miR-5011-5p, hsa-miR-6833-3p, hsa-miR-182-5p, hsa-miR-128-2-5p, hsa-miR-5696, hsa-miR-4726-3p, hsa-miR-4789-5p, hsa-miR-520g-3p, hsa-miR-199a-3p, hsa-miR-3613-3p, hsa-miR-6807-5p, hsa-miR-140-3p, hsa-miR-6829-3p, hsa-miR-3175, hsa-miR-544b, hsa-miR-519e-3p, hsa-miR-4684-3p, hsa-miR-518a-5p, hsa-miR-519d-5p, hsa-miR-8084, hsa-miR-7151-3p, hsa-miR-587, hsa-miR-1827, hsa-miR-4735-3p,
hsa-miR-3973, hsa-miR-6818-5p, hsa-miR-1207-3p, hsa-miR-3913-5p, hsa-miR-4768-5p, hsa-miR-3174, hsa-miR-6887-3p, hsa-miR-6722-3p, hsa-miR-204-3p, hsa-miR-3152-5p, hsa-miR-3156-3p, hsa-miR-548ap-3p, hsa-miR-6782-5p, hsa-miR-3122, hsa-miR-6737-3p, hsa-miR-6884-3p, hsa-miR-7159-5p, hsa-miR-7515, hsa-miR-450a-1-3p, hsa-miR-130b-3p, hsa-miR-125b-5p, hsa-miR-5089-3p, hsa-miR-1237-5p, hsa-miR-3911, hsa-miR-7706,
hsa-miR-6752-3p, hsa-miR-4516, hsa-miR-424-5p, hsa-miR-6887-5p, hsa-miR-1225-5p, hsa-miR-663a, hsa-miR-3605-5p, hsa-miR-374a-5p, hsa-miR-8068, hsa-miR-548j-3p, hsa-miR-6883-5p, hsa-miR-4487, hsa-miR-6825-3p, hsa-miR-6791-3p, hsa-miR-6760-5p, hsa-miR-363-5p, hsa-miR-1285-3p, hsa-miR-6828-5p, hsa-miR-18b-5p, hsa-miR-96-5p, hsa-miR-7-5p, hsa-miR-4736, hsa-miR-371b-3p, hsa-miR-940, hsa-miR-4483,
hsa-miR-17-5p, hsa-miR-297, hsa-miR-4745-5p, hsa-miR-3154, hsa-miR-4697-5p, hsa-miR-1343-5p, hsa-miR-3689a-3p, hsa-miR-6745, hsa-miR-4635, hsa-miR-3129-5p, hsa-miR-4731-3p, hsa-miR-423-5p, hsa-miR-6788-5p, hsa-miR-2052, hsa-miR-7847-3p, hsa-miR-3690, hsa-miR-3186-5p, hsa-miR-142-3p, hsa-miR-548bb-3p, hsa-miR-6516-3p, hsa-let-7b-5p, hsa-miR-4430, hsa-miR-4509, hsa-miR-4301, hsa-miR-3978,
hsa-miR-4455, hsa-miR-6842-5p, hsa-miR-4269, hsa-miR-6854-5p, hsa-miR-6779-5p, hsa-miR-18a-3p, hsa-miR-5692b, hsa-miR-34a-5p, hsa-miR-365a-5p, hsa-miR-122b-5p, hsa-miR-299-3p, hsa-miR-3665, hsa-miR-1914-3p, hsa-miR-676-5p, hsa-miR-651-3p, hsa-miR-3919, hsa-miR-31-5p, hsa-miR-381-3p, hsa-miR-195-5p, hsa-miR-223-5p, hsa-miR-6848-5p, hsa-miR-410-3p, hsa-miR-3144-3p, hsa-miR-6761-3p, hsa-miR-660-5p,
hsa-miR-3659, hsa-miR-4315, hsa-miR-6071, hsa-miR-3609, hsa-miR-3679-5p, hsa-miR-6885-5p, hsa-miR-6878-5p, hsa-miR-15a-5p, hsa-miR-30b-3p, hsa-miR-3179, hsa-miR-548ac, hsa-miR-6799-5p, hsa-miR-488-3p, hsa-miR-744-3p, hsa-miR-6715b-5p, hsa-miR-6741-5p, hsa-miR-20a-5p, hsa-miR-885-5p, hsa-miR-5579-5p, hsa-miR-374a-3p, hsa-miR-6838-5p, hsa-miR-892a, hsa-miR-1226-3p, hsa-miR-6131, hsa-miR-548aq-3p,
hsa-miR-199b-3p, hsa-miR-3192-3p, hsa-miR-6515-3p, hsa-miR-6764-5p, hsa-miR-6752-5p, hsa-miR-3675-3p, hsa-miR-3646, hsa-miR-3199, hsa-miR-569, hsa-miR-3679-3p, hsa-miR-4447, hsa-miR-491-5p, hsa-miR-129-5p, hsa-miR-501-3p, hsa-miR-34c-3p, hsa-miR-6875-5p, hsa-miR-8064, hsa-miR-128-1-5p, hsa-miR-193b-3p, hsa-miR-6795-3p, hsa-miR-216a-3p, hsa-miR-4651, hsa-miR-3691-5p, hsa-miR-1185-5p, hsa-miR-4495,
hsa-miR-3162-3p, hsa-miR-582-5p, hsa-miR-6808-5p, hsa-miR-324-5p, hsa-miR-379-5p, hsa-miR-320d, hsa-miR-147a, hsa-miR-6081, hsa-miR-7153-3p, hsa-miR-3689c, hsa-miR-6765-3p, hsa-miR-223-3p, hsa-let-7i-3p, hsa-miR-1236-3p, hsa-miR-106a-3p, hsa-miR-4639-5p, hsa-miR-6835-3p, hsa-miR-300, hsa-miR-138-5p, hsa-miR-6892-5p, hsa-miR-1277-5p, hsa-miR-767-5p, hsa-miR-3622b-3p, hsa-miR-1206, hsa-miR-192-5p,
hsa-miR-4710, hsa-miR-3666, hsa-miR-148b-3p, hsa-miR-7110-3p, hsa-miR-4659a-3p, hsa-miR-133a-5p, hsa-miR-615-3p, hsa-miR-504-5p, hsa-miR-7106-5p, hsa-miR-1915-3p, hsa-miR-6795-5p, hsa-miR-3132, hsa-miR-599, hsa-miR-1272, hsa-miR-6731-5p, hsa-miR-203a-3p, hsa-miR-365b-5p, hsa-miR-1183, hsa-miR-144-3p, hsa-miR-4257, hsa-miR-4426, hsa-miR-6809-3p, hsa-miR-190a-3p, hsa-miR-5010-3p, hsa-miR-4475,
hsa-miR-4722-5p, hsa-miR-125a-3p, hsa-miR-875-5p, hsa-miR-522-3p, hsa-miR-4753-3p, hsa-miR-376c-5p, hsa-miR-7110-5p, hsa-miR-19a-5p, hsa-miR-122-5p, hsa-miR-454-3p, hsa-miR-133a-3p, hsa-miR-1271-5p, hsa-miR-4774-3p, hsa-miR-6747-5p, hsa-miR-376b-5p, hsa-miR-4666a-3p, hsa-miR-139-3p, hsa-miR-155-5p, hsa-miR-558, hsa-miR-30c-1-3p, hsa-miR-4429, hsa-miR-561-3p, hsa-miR-320b, hsa-miR-3529-5p, hsa-miR-3151-3p,
hsa-miR-33b-3p, hsa-miR-5189-5p, hsa-miR-6073, hsa-miR-5008-3p, hsa-miR-7109-5p, hsa-miR-6831-3p, hsa-miR-593-3p, hsa-miR-6847-5p, hsa-miR-4520-5p, hsa-miR-6747-3p, hsa-miR-6873-3p, hsa-miR-19b-2-5p, hsa-miR-369-3p, hsa-miR-9-3p, hsa-miR-6742-5p, hsa-miR-6165, hsa-miR-4705, hsa-miR-4255, hsa-miR-4662b, hsa-miR-6836-3p, hsa-miR-197-5p, hsa-miR-27b-3p, hsa-miR-1252-3p, hsa-miR-3689b-3p, hsa-miR-323a-5p,
hsa-miR-10a-5p, hsa-miR-876-5p, hsa-miR-548am-3p, hsa-miR-1290, hsa-miR-513a-5p, hsa-miR-6507-3p, hsa-miR-99a-5p, hsa-miR-6826-3p, hsa-miR-127-5p, hsa-miR-6771-3p, hsa-miR-106a-5p, hsa-miR-4726-5p, hsa-miR-570-3p, hsa-miR-30a-5p, hsa-miR-34b-3p, hsa-miR-224-3p, hsa-miR-527, hsa-miR-6860, hsa-miR-6499-3p, hsa-miR-3681-3p, hsa-miR-106b-5p, hsa-miR-6770-5p, hsa-miR-6738-5p, hsa-miR-6505-5p, hsa-miR-6840-3p,
hsa-miR-664b-3p, hsa-miR-8069, hsa-miR-24-2-5p, hsa-miR-515-3p, hsa-miR-367-5p, hsa-miR-769-3p, hsa-let-7b-3p, hsa-miR-7856-5p, hsa-miR-26b-5p, hsa-miR-548t-3p, hsa-miR-4768-3p, hsa-miR-186-3p, hsa-miR-6864-5p, hsa-miR-128-3p, hsa-miR-3119, hsa-miR-6883-3p, hsa-miR-215-5p, hsa-let-7f-1-3p, hsa-miR-103a-2-5p, hsa-miR-5194, hsa-miR-548h-3p, hsa-miR-8052, hsa-miR-6804-5p, hsa-miR-3678-3p, hsa-miR-5692c,
hsa-miR-328-5p, hsa-miR-660-3p, hsa-miR-875-3p, hsa-miR-612, hsa-miR-378g, hsa-miR-4482-3p, hsa-miR-6846-5p, hsa-miR-504-3p, hsa-miR-15b-5p, hsa-miR-4472, hsa-miR-650, hsa-miR-320a-3p, hsa-miR-4742-5p, hsa-miR-6870-5p, hsa-miR-1267, hsa-miR-6501-5p, hsa-miR-3161, hsa-miR-19b-1-5p, hsa-miR-1266-5p, hsa-miR-371a-3p, hsa-miR-125a-5p, hsa-miR-6516-5p, hsa-miR-4801, hsa-miR-3151-5p, hsa-miR-511-3p,
hsa-miR-608, hsa-miR-107, hsa-miR-455-3p, hsa-miR-124-3p, hsa-miR-130b-5p, hsa-miR-18a-5p, hsa-miR-4443, hsa-miR-6129, hsa-miR-4510, hsa-miR-93-5p, hsa-miR-3671, hsa-miR-6512-5p, hsa-miR-130a-3p, hsa-miR-27a-3p, hsa-miR-6893-5p, hsa-miR-6513-5p, hsa-miR-7111-5p, hsa-miR-3652, hsa-miR-331-3p, hsa-miR-6853-3p, hsa-miR-519d-3p, hsa-miR-6080, hsa-miR-5000-5p, hsa-miR-7851-3p, hsa-miR-502-3p,
hsa-miR-6785-5p, hsa-miR-7162-3p, hsa-miR-548ah-5p, hsa-miR-3165, hsa-miR-4514, hsa-miR-1293, hsa-miR-6755-5p, hsa-miR-4446-5p, hsa-miR-28-5p

microRNA set: structural constituent of muscle (GO:0008307)
